# ZBTB14 (zinc finger and BTB domain containing 14)

Organism: Homo sapiens
Source: ChEA3 tissue library, brain
Content: genes co-expressed with the factor in samples of this tissue

Co-expressed genes (300):
MBIP, LGALS9C, MTND4P19, RPL29P23, SMU1, SRP9, SS18L2P1, ST7L, HMGN2, SNRPEP7, CLCP2, SLC17A1, CDK6, SNRNP40, ENAH, SRSF7, SKA2, CYP2C58P, POLR3K, RP11-376N17.4, RP11-420K10.1, KRT18P23, EIF3M, NUDT21, CCT5,
HMGB2, SLC39A6, CTD-2530H12.5, RP11-335E14.1, EXOSC3, RAN, RP11-718B12.5, H4C3, AC024162.2, TMEM97, RP11-42L13.3, FDPSP4, ATP5PBP1, SRSF3, RSL24D1P4, ACAA2, NUFIP1, SASS6, RP11-97O12.3, HMGB1, TXNP5, NASP, RP11-359P18.5, HNRNPDL, TRIM45,
RP5-996D20.3, H3C12, HMGB3, BOD1P2, COX6CP14, NHSL1, RPL5, BRD7P5, FAS, BNIP3P17, RSF1, NIP7, SUMO2, AC010733.5, CCL20, AK4P6, RP11-200A13.2, MRPS18C, NDUFA6, ACTR3BP3, CTPS1, PTMA, HNRNPC, RP11-561C5.1, AC006466.5,
RAD18, ING3, ATAD2, H2AZ1, H1-3, SMARCC1, H1-6, IFITM8P, RPF2P2, TMEM60, ZC3HC1, H1-4, SUV39H2, H2AC11, RNASEH2A, TAS2R8, CENPK, HAUS2, CBX5, OIP5, CSNK1A1, H1-2, RTRAF, TIMM9P3, CENPU,
BIN2P1, AP3B1, COMMD10, RP11-329N22.2, ZNF621, GSTA8P, RP1-154J13.2, REEP3, DCLRE1C, RP11-191H23.1, EXOSC8, RP11-9L18.2, PAPOLA, SERBP1, HNRNPA3P11, LGALS9B, BTF3L4P2, PSMA6, N4BP2, COPS3, DHX9, CDCA7, DLEC1P1, ODC1, H2AC12,
DDX5, UIMC1, TMSB15A, GXYLT2, TOP3A, BRD8, CFAP161, ZNF714, RPS21P8, CDCA7L, AF228730.13, UBE2T, EIF4EP1, NPM1, GTF2H2C, PHKB, SET, SETD6, HTATSF1, AL590762.10, ZNF33B, NDE1P2, RP11-266L9.1, BCL7C, CBX3,
TMA16, NAP1L1, C6orf62, EEF1A1, SPC25, ILF2, SNRPGP10, HNRNPR, ETV3, EZH2, SEM1, BARD1, MCM4, CHMP1B2P, NUDT5, SRGAP2B, APEX1, GLI2, EFL1, UGDH, PRTFDC1, FAM185A, H1-5, H2AC17, SVBP,
CDC6, SDHAF3, NUP107, PHF5A, TOMM5, MYCBP, H2AC20, SMAD1, SLIRP-OT1, RPA2P1, RP11-476C8.2, RRM1, RP11-120B7.1, KLHL23, NSMCE4A, RP11-536P16.5, TMEM170A, EXOSC9, PPP1R12A, CDV3, HNRNPA2B1, BCCIP, RP11-511I11.1, GTF3C4, SMPDL3A,
COMMD3, C5orf15, SNRPD1, RP11-717K11.2, PLIN2, RPS23P3, BIRC5, ADH5, NEDD1, TMEM14B, MAPRE1, TMEM106C, PRICKLE4, FBXW10B, DDX3X, RAI14, RPL17P11, CCDC18, CLNS1AP1, RP11-402D21.3, TERF1, PCNA, DUTP4, MRPL52, CBX3P3,
CENPN, FGFR1OP2P1, NFIA, RPP30, RP11-824M15.3, DNTTIP2, KHDRBS1, TMEM210, PSMC2, PLGRKT, WEE1, PGAM1P5, CETN3, HS6ST2, PSAT1, SRSF10, UHRF1, RP11-713C19.1, RP3-408N23.4, OARD1, TOB1, PRPF40A, LYAR, SMC3, RCC2,
RP11-481N16.1, TRDMT1, ZNF709, HERC2P4, PIMREG, ABCE1, DAZL, GTF3C6, DHFR, RBL1, AK3P2, NPM1P41, GINS1, LCOR, AC013470.8, TASOR, NPM1P49, PCNPP3, C3orf70, RBMXL1, SP4, GGCT, RP11-563H6.1, ACTR3BP2, HSPD1,
HMGN2P4, LSM6, LY6G6F, KLHL6, RDX, PHB1P16, ZC3H10, TEX9, SLC5A6, RP3-472M2.2, EPGN, HNRNPDLP2, EIF2S3, EIF2B1, IFT74, HELLS, PAICS, RP11-156G14.6, HMGB1P5, ITGB8, BEND3, PSMA3, FAM197Y3, PRDX4, FANCD2
